Disease: Combined immunodeficiency due to STIM1 deficiency
Species: Homo sapiens
Database: Orphanet rare diseases and associated genes
Description: Combined immunodeficiency (CID) due to STIM1 deficiency is a form of CID due to Calcium release activated Ca2+(CRAC) channel dysfunction characterized by recurrent infections, autoimmunity, congenital myopathy and ectodermal dysplasia.
Identifier: ORPHA:317430
Parent terms: is a Rare immune disease with inflammatory bowel disease; is a Combined immunodeficiency due to CRAC channel dysfunction

Associated genes (1):
- STIM1 (stromal interaction molecule 1): disease-causing germline mutation(s)
